Organism: Mus musculus
Source: Gene Ontology annotations
Aspect: molecular function
Evidence codes: IBA biological aspect of ancestor; IEA electronic annotation; ISO sequence orthology; ISS sequence or structural similarity

Genes annotated directly (1):
- Mettl16 (methyltransferase 16, N6-methyladenosine): enables, IEA; ISS; IBA; ISO

GO term: U6 snRNA (adenine(43)-N6)-methyltransferase activity
Catalysis of the reaction: adenosine in U6 snRNA + S-adenosyl-L-methionine = H+ + N(6)-methyladenosine in U6 snRNA + S-adenosyl-L-homocysteine.
Identifier: GO:0120048
Synonyms: U6 snRNA m(6)A methyltransferase activity
Parent terms: is a snRNA methyltransferase activity
